Organism: Aspergillus nidulans FGSC A4
Source: Gene Ontology annotations
Aspect: biological process
Evidence codes: IBA biological aspect of ancestor; IEA electronic annotation

Genes annotated directly (3):
- ANIA_00247 (ribosome biosynthesis protein KRE33): involved in, IEA
- ANIA_01957 (TrmH family RNA methyltransferase): involved in, IBA
- ANIA_03313 (dimethyladenosine transferase): involved in, IEA

Further genes annotated to more specific terms (22):
ANIA_05871, ANIA_08849, ANIA_02759, ANIA_08724, ANIA_10936, ANIA_10712, spb1, ANIA_00984, ANIA_08254, ANIA_03038, ANIA_05789, ANIA_10940, cbf5, sik1, ANIA_00695, ANIA_05711, ANIA_00625, ANIA_01319, ANIA_00745, ANIA_08073, nop58, ANIA_10721

GO term: rRNA modification
The covalent alteration of one or more nucleotides within an rRNA molecule to produce an rRNA molecule with a sequence that differs from that coded genetically.
Identifier: GO:0000154
Parent terms: is a rRNA processing; is a RNA modification
Child terms with annotated genes: rRNA pseudouridine synthesis (8); rRNA methylation (16); rRNA acetylation (1)
